Relations of Homo sapiens CYP4B1 in MSigDB transcription factor motif sets, through Pathway Commons

CYP4B1 has its expression controlled by GATA3; POU3F2.